# attachment of mitotic spindle microtubules to kinetochore

Organism: Candida parapsilosis CDC317
Source: Gene Ontology annotations
Aspect: biological process
Evidence codes: IEA electronic annotation

The cellular process in which spindle microtubules become physically associated with the proteins making up the kinetochore complex in mitosis.

Genes annotated directly: acts upstream of or within, IEA (4):
CPAR2_801150, BRN1, NUF2, BUB1

Further genes annotated to more specific terms (3):
HHT2 HHT21 IPL1

Identifier: GO:0051315
Synonyms: attachment of spindle microtubules to kinetochore involved in mitosis; attachment of spindle microtubules to kinetochore involved in mitotic sister chromatid segregation; attachment of spindle microtubules to mitotic chromosome
Parent terms: is a attachment of spindle microtubules to kinetochore; is a mitotic cell cycle process; part of mitotic metaphase chromosome alignment
Child terms with annotated genes: mitotic sister chromatid biorientation (4)
